aconitate hydratase activity
Pseudomonas aeruginosa PAO1, Gene Ontology annotations

Catalysis of the reaction: citrate = isocitrate. The reaction occurs in two steps: (1) citrate = cis-aconitate + H2O, (2) cis-aconitate + H2O = isocitrate. This reaction is the interconversion of citrate and isocitrate via the labile, enzyme-bound intermediate cis-aconitate. Water is removed from one part of the citrate molecule and added back to a different atom to form isocitrate.

Identifier: GO:0003994
Synonyms: aconitase activity
Parent terms: is a hydro-lyase activity
Aspect: molecular function
Evidence codes: IBA biological aspect of ancestor; IEA electronic annotation; ISS sequence or structural similarity

Genes annotated directly (3):
- acnA (aconitate hydratase): enables, IEA; ISS; IBA; ISS PMID:7588761
- PA0794 (aconitate hydratase): enables, IEA; IBA
- acnB (aconitate hydratase B): enables, IEA; ISS; IBA
